Organism: Homo sapiens
Source: Harmonizome dataset HMDB Metabolites of Enzymes
Set type: metabolite
Association: protein-metabolite associations by manual literature curation
Measurement: association by literature curation

Genes (34):
APOA1, APOA4, APOA5, APOB, APOC3, APOE, CD36, CEL, CES1, CETP, CPT1A, CPT1B, CPT2, DGAT1, DGAT2, LIPA, LIPC, LIPE, LIPF, LIPG, LPL, MGLL, MOGAT1, MOGAT2, MOGAT3,
MTTP, P4HB, PLB1, PNLIP, PNLIPRP1, PNLIPRP2, PNPLA3, PNPLA4, SLC27A1

Gene set: TG(20:4(5Z,8Z,11Z,14Z)/20:4(8Z,11Z,14Z,17Z)/20:4(8Z,11Z,14Z,17Z))
Link: http://www.hmdb.ca/metabolites/HMDB54293
